Relations of Homo sapiens ASB7 in curated interaction databases, through Pathway Commons

ASB7 interacts with ADAM33 (IntAct/BioGRID) [PMID 28514442, 33961781]; AGRP (IntAct/BioGRID) [PMID 28514442, 33961781]; ANKRD13A (IntAct/BioGRID) [PMID 28514442, 33961781]; ASB1 (HPRD) [PMID 16325183]; ASB12 (HPRD) [PMID 16325183]; ASB2 (HPRD) [PMID 16325183]; ASB4 (BioGRID) [PMID 24337577]; ATF4 (IntAct/BioGRID) [PMID 21988832]; C8orf34 (IntAct/BioGRID) [PMID 26186194, 28514442, 33961781]; CCDC136 (IntAct/BioGRID) [PMID 25416956, 28514442, 32296183, 33961781]; CCT7 (BioGRID) [PMID 24337577]; CEP170 (IntAct/BioGRID) [PMID 26186194, 28514442]; CEP170P1 (BioGRID) [PMID 33961781]; COLEC11 (IntAct/BioGRID) [PMID 26186194, 28514442, 33961781]; CPSF2 (BioGRID) [PMID 33961781]; CUL5 (IntAct/BioGRID/HPRD) [PMID 16325183, 21145461, 24337577, 27697924, 28514442, 31253590 and 1 more]; DNAAF10 (IntAct/BioGRID) [PMID 28514442, 33961781]; ELOB (BioGRID) [PMID 24337577, 31253590]; ELOC (BioGRID) [PMID 24337577]; FGA (BioGRID) [PMID 24337577]; FGB (BioGRID) [PMID 24337577]; FGG (BioGRID) [PMID 24337577]; GANAB (BioGRID) [PMID 24337577]; GNB2 (BioGRID) [PMID 33961781]; HAUS1 (IntAct/BioGRID) [PMID 28514442, 33961781].
ASB7 interacts with HIF1AN (IntAct/BioGRID) [PMID 24337577, 28514442, 32296183, 33961781]; HMBOX1 (IntAct/BioGRID) [PMID 25416956, 28514442, 32296183, 33961781]; HNF1A (BIND) [PMID 14988562]; HNF4A (BIND) [PMID 14988562]; HSCB (IntAct) [PMID 24606901]; JUN (IntAct) [PMID 25609649]; KIF13A (IntAct/BioGRID) [PMID 28514442, 33961781]; KIF13B (IntAct/BioGRID) [PMID 28514442, 33961781]; KIF20A (BioGRID) [PMID 31586073]; KMT2A (IntAct/BioGRID) [PMID 28514442, 33961781]; MAD1L1 (IntAct/BioGRID) [PMID 28514442]; MTRF1 (BioGRID) [PMID 33961781]; NPAT (IntAct/BioGRID) [PMID 28514442, 33961781]; OGN (IntAct/BioGRID) [PMID 26186194, 28514442, 33961781]; PDRG1 (IntAct/BioGRID) [PMID 28514442, 33961781]; PIH1D1 (IntAct/BioGRID) [PMID 28514442, 33961781]; POLR1A (IntAct/BioGRID) [PMID 28514442]; POLR3A (IntAct/BioGRID) [PMID 28514442, 33961781]; PRKN (IntAct/BioGRID) [PMID 32814053, 35256949]; PSRC1 (BioGRID) [PMID 27697924]; RABEP2 (IntAct/BioGRID) [PMID 28514442, 33961781]; RBX1 (BioGRID) [PMID 33961781]; RIGI (BioGRID) [PMID 32513696]; RNF7 (IntAct/BioGRID/HPRD) [PMID 16325183, 24337577, 33961781]; RPAP3 (IntAct/BioGRID) [PMID 28514442, 33961781].
ASB7 interacts with SALL2 (IntAct/BioGRID) [PMID 28514442, 33961781]; SEPTIN1 (IntAct/BioGRID) [PMID 26186194, 28514442, 33961781]; SRRM1 (BioGRID) [PMID 16159877]; TAFAZZIN (BioGRID) [PMID 33961781]; TNFSF13B (HPRD) [PMID 16325183]; TRIP11 (IntAct/BioGRID) [PMID 28514442, 33961781]; URI1 (IntAct/BioGRID) [PMID 28514442, 33961781]; UXT (IntAct/BioGRID) [PMID 28514442, 33961781]; VCL (BioGRID) [PMID 24337577]; WDR75 (IntAct/BioGRID) [PMID 28514442, 33961781]; ZFAND2B (IntAct/BioGRID) [PMID 28514442, 32296183, 33961781].
ASB7 is in a complex with CUL5 (CORUM) [PMID 16325183]; ELOB (CORUM) [PMID 16325183]; ELOC (CORUM) [PMID 16325183]; RNF7 (CORUM) [PMID 16325183].